SH3BP2 (Homo sapiens): relations recorded in curated interaction databases

SH3BP2 interacts with ABL1 (HPRD) [PMID 8438166]; APEX1 (BioGRID) [PMID 28986522]; ARHGAP10 (IntAct/BioGRID) [PMID 25814554]; BRD2 (BioGRID) [PMID 31753913]; CBL (BioGRID) [PMID 9846481, 20439986]; CD244 (IntAct) [PMID 16177062]; CTTN (IntAct/BioGRID) [PMID 32296183]; CUL7 (BioGRID) [PMID 31343991]; DBNL (IntAct/BioGRID/HPRD) [PMID 17306257, 32296183]; ERBB2 (IntAct/BioGRID) [PMID 16273093]; ERBB3 (BioGRID) [PMID 22973453]; ERBB4 (BioGRID) [PMID 22973453]; FGFR1 (BIND/BioGRID/HPRD) [PMID 15117958]; FLT3 (HPRD) [PMID 10409713]; FYN (BioGRID/HPRD) [PMID 9846481, 15345594]; GRB2 (BioGRID/HPRD) [PMID 9846481]; HAVCR2 (IntAct) [PMID 26492563]; HCLS1 (IntAct/BioGRID) [PMID 32296183]; HNRNPL (BioGRID) [PMID 28611215]; IKZF1 (BioGRID) [PMID 26002965]; ITGB1 (BIND) [PMID 15117958]; KIT (IntAct/BioGRID) [PMID 24728074]; LAT (IntAct/BioGRID/HPRD) [PMID 9846481, 11390470, 17306257]; LCK (IntAct/HPRD) [PMID 15751964]; MET (IntAct/BioGRID) [PMID 24728074].
SH3BP2 interacts with MYO1F (IntAct/BioGRID) [PMID 32296183]; NLRP12 (IntAct) [PMID 32226298]; OBSL1 (BioGRID) [PMID 31343991]; PDLIM7 (IntAct/BioGRID) [PMID 21988832]; PLCG1 (IntAct/BioGRID/HPRD) [PMID 9846481, 11390470, 15345594]; PLCG2 (IntAct/HPRD) [PMID 11390470]; PTPN6 (IntAct) [PMID 16649996]; RNF146 (BioGRID) [PMID 22153076]; SH3KBP1 (IntAct/BioGRID/HPRD) [PMID 17306257, 19531213]; SH3RF1 (BioGRID) [PMID 32296183]; SP100 (BioGRID) [PMID 31753913]; SP110 (BioGRID) [PMID 31753913]; SRC (BioGRID) [PMID 20439986]; STAT3 (BioGRID) [PMID 25814554]; SYK (IntAct/BioGRID/HPRD) [PMID 9846481, 15345594, 19833725, 20439986]; TAF1 (BioGRID) [PMID 31753913]; TF (IntAct/HPRD) [PMID 16169070]; TNKS (BioGRID) [PMID 22153076]; TNKS2 (IntAct/BioGRID) [PMID 22153076, 22153077]; VAV1 (IntAct/BioGRID/HPRD) [PMID 11390470, 15345594, 15751964, 17306257, 19833725, 20439986]; VAV2 (IntAct/HPRD) [PMID 11390470, 15345594, 19833725]; VAV3 (IntAct/HPRD) [PMID 14757747, 15345594]; XPO1 (BioGRID) [PMID 26673895]; YWHAQ (IntAct/HPRD) [PMID 12501243]; ZAP70 (BioGRID/HPRD) [PMID 9846481, 11390470].